microRNA set: negative regulation of ruffle assembly (GO:1900028)
Species: Homo sapiens
Database: miEAA, GO Annotations indirect mature

microRNAs (41):
hsa-miR-100-5p hsa-miR-10a-5p hsa-miR-1199-5p hsa-miR-124-3p hsa-miR-125b-1-3p hsa-miR-138-5p hsa-miR-155-5p hsa-miR-15a-5p hsa-miR-15b-5p hsa-miR-16-5p hsa-miR-195-5p hsa-miR-19a-3p hsa-miR-19b-3p hsa-miR-218-5p hsa-miR-221-3p hsa-miR-26b-5p hsa-miR-3200-5p hsa-miR-335-5p hsa-miR-3622b-5p hsa-miR-3650 hsa-miR-3677-5p hsa-miR-374b-3p hsa-miR-424-5p hsa-miR-4303 hsa-miR-4487
hsa-miR-4524a-5p hsa-miR-4524b-5p hsa-miR-4732-5p hsa-miR-497-5p hsa-miR-503-5p hsa-miR-518a-5p hsa-miR-527 hsa-miR-548c-3p hsa-miR-633 hsa-miR-646 hsa-miR-6751-3p hsa-miR-6838-5p hsa-miR-7-5p hsa-miR-744-5p hsa-miR-7978 hsa-miR-873-5p
